GO term: GPI-linked ephrin receptor activity
Species: Canis lupus familiaris
Database: Gene Ontology annotations
Description: Combining with a GPI-anchored ephrin to initiate a change in cell activity.
Identifier: GO:0005004
Synonyms: GPI-linked Eph receptor activity
Parent terms: is a ephrin receptor activity
Aspect: molecular function
Evidence codes: IEA electronic annotation

Genes annotated directly (3):
- EPHA8 (EPH receptor A8): enables, IEA
- EPHA7 (EPH receptor A7): enables, IEA
- EPHA4 (EPH receptor A4): enables, IEA
